microtubule severing
Xenopus tropicalis, Gene Ontology annotations

The process in which a microtubule is broken down into smaller segments. Severing enzymes remove dimers from the middle of the filament to create new ends, unlike depolymerizing kinesins that use ATP to uncap microtubules at their ends.

Identifier: GO:0051013
Parent terms: is a microtubule cytoskeleton organization
Aspect: biological process
Evidence codes: IBA biological aspect of ancestor; IEA electronic annotation; ISS sequence or structural similarity

Genes annotated directly (9):
- spast (spastin): acts upstream of or within, ISS; IEA | involved in, IBA
- katnb1 (katanin regulatory subunit B1): acts upstream of or within, IEA
- katnal1 (katanin p60 subunit A-like 1): acts upstream of or within, IEA | involved in, IBA
- gcg.2 (glucagon, gene 2): involved in, IBA
- katnal2 (katanin p60 subunit A-like 2): acts upstream of or within, IEA | involved in, IBA
- fignl1 (fidgetin-like 1): involved in, IBA
- katna1 (katanin p60 (ATPase containing) subunit A 1): acts upstream of or within, IEA | involved in, IBA
- fign (fidgetin, microtubule severing factor): involved in, IBA
- lzts2 (leucine zipper, putative tumor suppressor 2): acts upstream of or within, IEA
